Organism: Canis lupus familiaris
Source: Gene Ontology annotations
Aspect: biological process
Evidence codes: ISS sequence or structural similarity

Genes annotated directly (1):
- TSHR (thyroid stimulating hormone receptor): involved in, ISS

GO term: cellular response to thyrotropin-releasing hormone
Any process that results in a change in state or activity of a cell (in terms of movement, secretion, enzyme production, gene expression, etc.) as a result of a thyrotropin-releasing hormone (TRH) stimulus. TRH increases the secretion of thyroid-stimulating hormone by the anterior pituitary.
Identifier: GO:1905229
Synonyms: cellular response to protirelin
Parent terms: is a cellular response to peptide hormone stimulus; is a response to thyrotropin-releasing hormone
